telomeric loop disassembly
Macaca mulatta, Gene Ontology annotations

The telomere maintenance process in which telomeric loops are disassembled to permit efficient telomere replication.

Identifier: GO:0090657
Synonyms: T loop disassembly; t-loop disassembly
Parent terms: is a telomere maintenance
Child terms with annotated genes: telomeric D-loop disassembly (6)
Aspect: biological process
Evidence codes: IBA biological aspect of ancestor; IEA electronic annotation

Genes annotated directly (1):
- RTEL1 (regulator of telomere elongation helicase 1): involved in, IEA; IBA

Further genes annotated to more specific terms (6):
TERF2, TERF1, SLX4, POT1, WRN, BLM
